Cell type: Oligodendrocyte progenitor cell (OPC), Spinal cord
Species: Mus musculus
Database: CellMarker 2.0
Papers: Single-cell analysis of the cellular heterogeneity and interactions in the injured mouse spinal cord. The Journal of experimental medicine 2021 (PMID 34132743)
Tissue: Spinal cord
Condition: normal

Marker genes (2):
- Olig2 (oligodendrocyte transcription factor 2): review (PMID 34132743)
- Pdgfra (platelet derived growth factor receptor, alpha polypeptide): review (PMID 34132743)
